# SEBORRHEIC DERMATITIS

Organism: Homo sapiens
Source: Enrichr library GWAS Catalog 2025
Set type: genes mapped to variants associated with a trait
Resource: https://www.ebi.ac.uk/gwas

Genes (9):
ELAPOR2, EVA1A, GRM3, MAST4, PIRT, PRICKLE2, SENP2, SHISA6, TACR1
